GOBP_ENZYME_LINKED_RECEPTOR_PROTEIN_SIGNALING_PATHWAY
Homo sapiens, MSigDB 2026.2.Hs, GO biological process

enzyme-linked receptor protein signaling pathway

Exact source: GO:0007167

Members (979):
TWSG1, FFAR3, RALB, CDKN2B, SHKBP1, BMP4, MIR483, EFNA4, AMH, NDEL1, PRKCQ, NKX2-1, RAB14, NEDD9, XBP1, FGFR1, MIR329-1, PIGR, DDX5, TMEM119, BDNF, ALK, NEDD4, ELAPOR2, RBX1,
EFNA1, TIE1, TMEM53, BTC, CD109, NPPC, RNF111, MAP3K7, FGFR4, PTPRG, MIR497, CASP3, AGTR2, ERBB3, CBLC, PLAU, NRROS, GDF2, EIF2AK3, MBD5, ADRA2C, MIR103A1, BMP5, VEPH1, NHERF1,
PSG9, SUDS3, FOXO1, CAV1, RHBDF1, HAP1, PDE10A, HIP1, SHC2, GKAP1, AGR2, FBXW8, TGFBR2, RHOQ, NOTCH1, GIGYF1, CNKSR3, GDF6, NOMO3, ZEB2, ZNF423, SHISA2, FLCN, PDPK1, FURIN,
SMAD5-AS1, UCN2, SIRT1, SH2B3, NTF4, MIR342, ACVR2A, CDH5, RAC1, DDR2, SMURF1, MTMR4, SIK2, SKIL, SPRY4, ITGA3, F3, GH1, MAPK14, SHH, CHRD, CRIPTO, GRB10, SLC2A4, FIBP,
ABL2, FGF6, PAK1, AFAP1L2, INSR, RPS6KB1, MYOCD, TRIO, CRKL, ILK, SKI, GREM2, FLT1, SPART, STRAP, RET, PIK3CD, CD3E, TRAT1, GUCY2D, SCX, BDKRB2, MIR18A, HJV, SPRED1,
FLRT3, ALKAL2, PTGIR, TGFB2, MIR361, ECSIT, TTK, HIF1AN, MIR296, IL17RD, CDH13, MTNR1B, VAV1, VEGFA, GDF15, VAV2, ESM1, SLC31A1, ACVR1, PAK2, MEGF8, GFRA1, PDGFB, MIR210, JAK3,
ITGB1, MIR29B1, MIR1271, GHRL, MIR23A, CFC1B, HTRA4, GDF10, CLNK, TNFAIP6, IFT20, TGFBR3, RBPMS2, MMP9, NDRG4, MIR302C, SCUBE2, ANKS1B, MIR9-1, ADAM17, TRADD, SOCS2, MYOC, ADAMTSL2, SPRED3,
NLK, EID2, FERMT2, CUL5, CUL1, STAP1, PRKD1, FMOD, CFC1, MAPKAP1, SAP30L, SMOC2, USP15, MIR149, ADAM9, LTBP2, GUCA1B, TSPAN32, PRDM16, ADRA2B, SOST, WFIKKN1, FGR, BCL9L, RNF115,
NUS1, MIR498, EPHA2, STAT3, GDF1, SNX5, NRP2, IPCEF1, PTPRD, MIR142, DAB2IP, ARF4, IGFBP6, BECN1, SULF2, DAND5, HIPK2, NGEF, PRKD2, SAMD10, AKAP4, NKX3-1, MYO1C, FOXC2, FOXH1,
INSRR, ANTXR1, INHBE, EPHA5, GPLD1, IRS1, BAIAP2, NTRK3, SKOR1, NR1H4, SACK1G, PPARG, FGF10, RBPMS, CLDN5, NFIA, PIK3C2A, AREG, SH2B1, HIF1A, CHN1, AKT1S1, MIR181A2, ARRB2, KANK1,
PDE2A, BRMS1L, IRS4, DGKQ, PTPN2, FGF4, EPHA10, NRP1, WNT1, PPARA, IQGAP1, SOSTDC1, RGS14, PDGFRA, CILP, OSBPL8, FGF22, VWA2, IGF1R, TMEM100, MIR140, GREM1, CNKSR1, SMAD6, CHRDL1,
BAMBI, MIR372, NUMA1, LCP2, MIRLET7A1, LIFR, SOX9, SDCBP, MIR29C, SPRED2, CREB3L1, BMPER, FGF17, CPNE3, IL17F, ZMIZ1, CRIPTO3, GFRA4, SNW1, MIR302B, CD8B, MIR16-1, GCNT2, POU5F1, MIR30A,
PDGFRB, PLCG1, SORL1, ERBB4, SINHCAF, ARK2C, HHEX, MIR519D, MIR100, AHSG, JUN, GP6, GRAPL, OGT, TGFBR1, SPRY2, SOS2, FGFR2, TET1, MICOS10-NBL1, RGCC, VTN, SFRP4, NRTN, BMP15,
PIP4K2A, MIR205, EFNA2, BMPR1B, ANGPT1, IGFBP2, NTRK2, ROS1, CBL, EGFR, EPHA6, LEP, CCN1, GPC1, MIR638, PTPRT, BMPR2, DKK1, TRIM71, FASLG, IL12A, SLC2A10, GAB4, AKAP11, MEN1,
GHRH, F7, PTN, DLX3, APOD, AHI1, SORBS1, CTNNB1, PTK6, EREG, CEACAM1, PAK3, LCK, ZYX, HFE, GRB7, TYK2, PRKCZ, LRIT3, IL1B, IGSF1, ACVRL1, PTK2, RTN4, TSC22D1,
PTPRK, IFI6, SKP1, UBE2D3, SHCBP1, AP3S1, TMEM108, CER1, NPTN, MIR1-1, FGF16, RYK, NRXN1, COL4A2, TGFA, BLVRB, MTCL2, LEFTY1, ADGRG1, PARP1, GIGYF2, SRC, EP300, NBL1, PRICKLE1,
NR4A3, MIR106A, PALS1, SHC4, HDAC1, FARP1, LTBP3, IGF1, SLC39A14, ARTN, MIR27B, VPS25, OTX2, MAPK3, GDF9, GHRHR, MIR199B, MAPKAPK3, CSH2, SH3GL2, MAP2K1, HBEGF, FSTL3, DAB2, DACT2,
PTPRJ, ACVR1C, PDCD6, GABPA, STXBP4, AKT3, GUCY2C, PILRB, SAMD12, MIR204, CSF1R, DCN, MIR221, EFS, MTOR, FRK, SAP130, FKBP8, IRS2, SPRY3, CBLB, PTPRU, ERRFI1, RGMB, LEPROT,
GFRAL, BLK, LATS1, INS, TGFB1, ZDHHC17, CCBE1, SMAD4, IL12B, ITGB3, IGFBP3, NPPB, BMP8A, ID1, LGMN, PIK3R2, DLX1, INHBC, LRP1, DUSP22, USP9Y, ADISSP, GOT1, PRKCD, FKBP1A,
HIP1R, CSF1, TBX2, IGFBP5, IL31RA, DGKD, CLASP2, FGFR3, MIR145, HGF, HTRA3, BLNK, FST, ABI1, SCUBE1, MIR424, GDF11, LTBP4, GDF5, TYRO3, PTPN18, GLCE, CCDC88A, SPRY1, EGF,
KIAA0319, SIPA1L1, LEFTY2, PTPRR, YES1, FGF8, MIR195, GAB2, NOG, DLL1, HDAC2, ZBTB7B, MAGI2, DOK4, POLR1G, MAP2K4, HSPA1A, GH2, RGMA, ATOH8, MVB12A, STUB1, PDE11A, DDIT4, VEGFC,
INPPL1, EPN2, FLT4, PDK4, CASS4, PXN, TEK, FGFRL1, MZB1, UCMA, FBXL15, TGFBR3L, PDGFA, GPRC5A, FGF20, CNOT9, APPL2, HRAS, EPHB6, MSTN, MIR125B1, PHIP, LOX, GFRA3, ING1,
FGF21, GRB14, GPR155, PTPN11, PTPRF, SESN3, APPL1, LYN, CD8A, TFAP2B, NCLN, NPPA, PDE6G, EFNA3, CEP128, MAP1LC3A, MET, GDNF, DOK2, RASA1, PTPN12, MERTK, CSH1, SMAD9, ANGPTL1,
MAPKAPK2, SPI1, EFNB2, MIR93, RAPGEF1, IGFBP1, MST1R, FGF1, FYN, KIT, RAPGEF2, PTPRE, PDGFD, UBASH3B, FGF2, MIR19A, VASN, SOCS7, LDLRAD4, ADAMTS3, FBXW7, RELA, KDR, PLAT, TGFB1I1,
PDCD4, MVB12B, GSK3A, TMEM204, MIR10B, NCK2, PRKG1, ERFE, PDGFC, MIR27A, EFNA5, EMILIN1, MIR10A, ZFYVE9, FERMT1, DOK1, BMP7, SMAD7, PRMT1, GIPC1, CLEC14A, LTBP1, STAT5B, SLC39A5, SNX25,
GATA4, MIR199A1, JAK2, CREBBP, EPHB4, MACC1, LRP4, PIN1, NHERF4, ROR1, RBBP7, WASF1, CRIM1, GAREM1, VEGFD, MIR200C, APC, MT3, RUNX2, MIR21, ZFYVE28, HGS, NGF, EPHA1, KL,
ADAMTS12, PDK2, RBPJ, DNAI1, ACVR1B, CSNK2B, SMURF2, ZFYVE27, SHC1, SOCS1, ALKAL1, ATF2, SMAD2, EPHA3, FOXO4, ENPP1, GSK3B, SLC27A4, PPP1R8, KCP, USP9X, APLN, ANGPT4, PMEPA1, MUSK,
BRMS1, ABL1, DLX5, SKOR2, MIR107, MIR29A, SLC30A10, FGF19, FRS3, VWC2, INHA, UBE2D1, CEP57, PSPN, DSTYK, PGF, NUCKS1, MAP2K5, PTPN1, SIN3A, FGF7, CIDEA, FLT3, EPHA4, PLAUR,
HNF4A, GPER1, TIAM1, PHF14, XIAP, ROR2, PTK2B, DKK3, BMP10, TGFBRAP1, MYORG, ARHGEF28, CADM4, VIL1, SRMS, NODAL, BMP3, DOK5, CSF2RA, ARNT, EPHB2, RALA, SNX6, FGF18, CD4,
CHRDL2, AXL, MIR26B, A1BG, PRKAA1, STMN1, VEGFB, CRK, THORLNC, MIR323A, VWC2L, FBXW7-AS1, COL4A6, PIK3R1, FOXD1, HPGD, TSG101, MIR101-1, HES5, SH2D6, MIRLET7F1, DUSP3, OVOL2, FBN2, FGF5,
NR2F2, ITGA1, DOK7, STAT5A, CD7, ZBTB7A, CHMP6, MIR373, CYFIP1, MMRN2, MIR573, NRG4, NTRK1, INPP5K, SULF1, NFATC4, SHC3, MIR30B, MIR1224, ADORA1, LTK, AKT2, MIRLET7G, IGFBP4, CTSD,
C1QTNF12, WFIKKN2, PIK3CB, AQP5-AS1, FGF23, PDGFRL, GHR, FOS, CAV2, CDK5R1, PIP4K2C, RBBP4, MIR133A1, NCK1, NOMO1, IDE, ANGPT2, RAF1, FOXC1, IGF2, PROX1, EPHB3, BCAR1, CITED2, TRIB3,
ING2, MIR130A, EPGN, MIR19B1, PTPN3, DDR1, SOX11, ZFAND2B, RAB7A, BMPR1A, AMHR2, APOE, MIR503, CSHL1, EFEMP1, INTS9, PIP4K2B, CREB1, MIR146A, SACK1B, SOCS5, MUC20, SH2B2, AKT1, MIR490,
CHURC1, FOLR1, FNTA, MMP14, C2CD5, LRRC32, ROBO1, BCAR3, CUL7, EPHB1, SMAD3, SMAD1, NRG3, WDR54, PDE6H, WWTR1, MIR17, GLG1, LATS2, MIR520C, ERBB2, PPM1A, CRB2, ZNF703, CCN3,
THBS1, ITGB5, NGLY1, PEG10, UBE2O, HRG, BRAF, STAT6, TNS2, CDKN1C, GDF3, SMAD5, FGFBP3, MIR98, MIRLET7B, EPHA8, ADIPOQ, FBN1, NUP62, RARRES2, ANKS1A, ARHGEF7, DOCK3, PBLD, FUT7,
ADRA2A, MIR212, PID1, AGT, RNF126, LEMD3, MIR376C, STK11, NTF3, CYFIP2, TBX20, ZNF451, AKAP3, GUCY2F, FLRT1, NPR1, FRS2, SOCS4, MMP2, ACVR2B, SACK1A, KIF16B, SNCA, CITED1, FSHB,
PLCE1, IL1R1, FGF9, ITGA5, MIR183, MIR26A1, COL1A2, PDE3B, EFNB3, NUP93, NREP, LRG1, LIF, FGF3, HIVEP1, ASPN, SOS1, ZGPAT, PRKCB, ADIPOR1, INHBA, INHBB, MTSS1, LRP2, ENG,
GAB1, MPZL1, ACP4, GRB2, BMP2, HDAC6, HCK, GDF7, KALRN, PCSK6, MIR15B, TGFB3, COL3A1, FER, GFRA2, PLCB1, SEMA6A, NEU3, NPR2, MVP, REPS2, PRLR, HSP90AB1, SCUBE3, IL6ST,
NRG2, BMP6, MAPK1, FLRT2, FAM89B, SHOC2, MIR214, TRIM33, CNKSR2, EPHA7, CDH3, PIK3R3, HSPB1, JCAD, ARID4B, PIK3CA, JAK1, SH3TC2, MIR885, CD63, ARID4A, NRG1, MIR20A, BMP8B, TSC2,
RHBDF2, SAP30, EFNB1, GALNT3
